Gene list: Campylobacteriosis
Species: Homo sapiens
Database: Enrichr library Jensen DISEASES
Set type: genes associated with a disease
Resource: http://diseases.jensenlab.org/

Genes (11):
- RPS21 (ribosomal protein S21)
- ERICD (E2F1-regulated inhibitor of cell death)
- MRPS7 (mitochondrial ribosomal protein S7)
- DENND2B (DENN domain containing 2B)
- TMEM131 (transmembrane protein 131)
- GALE (UDP-galactose-4-epimerase)
- IL23A (interleukin 23 subunit alpha)
- ALLC (allantoicase)
- KCNH4 (potassium voltage-gated channel subfamily H member 4)
- SUMF2 (sulfatase modifying factor 2)
- CLPP (caseinolytic mitochondrial matrix peptidase proteolytic subunit)
